Organism: Homo sapiens
Source: Harmonizome dataset HMDB Metabolites of Enzymes
Set type: metabolite
Association: protein-metabolite associations by manual literature curation
Measurement: association by literature curation

Genes (42):
- PISD (phosphatidylserine decarboxylase)
- PLD3 (phospholipase D family member 3)
- ATP11C (ATPase phospholipid transporting 11C (ATP11C blood group))
- PLA2G2F (phospholipase A2 group IIF)
- PEMT (phosphatidylethanolamine N-methyltransferase)
- PLSCR2 (phospholipid scramblase 2)
- ATP11B (ATPase phospholipid transporting 11B (putative))
- PEBP4 (phosphatidylethanolamine binding protein 4)
- PLA2G10 (phospholipase A2 group X)
- SELENOI (selenoprotein I)
- PLTP (phospholipid transfer protein)
- ATP10A (ATPase phospholipid transporting 10A (putative))
- PLD2 (phospholipase D2)
- PLA2G4B (phospholipase A2 group IVB)
- ATP11A (ATPase phospholipid transporting 11A)
- CEPT1 (choline/ethanolamine phosphotransferase 1)
- PLA2G3 (phospholipase A2 group III)
- PLSCR3 (phospholipid scramblase 3)
- PLA2G12B (phospholipase A2 group XIIB)
- NAPEPLD (N-acyl phosphatidylethanolamine phospholipase D)
- PEBP1 (phosphatidylethanolamine binding protein 1)
- PLSCR1 (phospholipid scramblase 1)
- PLA2G2E (phospholipase A2 group IIE)
- PLSCR5 (phospholipid scramblase family member 5)
- ATP9A (ATPase phospholipid transporting 9A)
- ATP8B4 (ATPase phospholipid transporting 8B4 (putative))
- ATP8A2 (ATPase phospholipid transporting 8A2)
- PLA2G1B (phospholipase A2 group IB)
- PLA2G5 (phospholipase A2 group V)
- ABHD4 (abhydrolase domain containing 4, N-acyl phospholipase B)
- ATP8B1 (ATPase phospholipid transporting 8B1)
- ATP10B (ATPase phospholipid transporting 10B (putative))
- ATP8A1 (ATPase phospholipid transporting 8A1)
- ATP8B2 (ATPase phospholipid transporting 8B2)
- PLSCR4 (phospholipid scramblase 4)
- ATP8B3 (ATPase phospholipid transporting 8B3)
- PLD4 (phospholipase D family member 4)
- PLA2G6 (phospholipase A2 group VI)
- ATP10D (ATPase phospholipid transporting 10D (putative))
- PLD1 (phospholipase D1)
- PLA2G4A (phospholipase A2 group IVA)
- PLA2G2D (phospholipase A2 group IID)

Gene set: PE(22:0/20:0)
Link: http://www.hmdb.ca/metabolites/HMDB09493
